GO term: DEAD/H-box RNA helicase binding
Species: Escherichia coli K-12
Database: Gene Ontology annotations
Description: Binding to a DEAD/H-box RNA helicase.
Identifier: GO:0017151
Parent terms: is a enzyme binding
Aspect: molecular function
Evidence codes: IPI physical interaction

Genes annotated directly (1):
- rne (ribonuclease E): enables, IPI with rhlB PMID:15236960
